Organism: Gallus gallus
Source: Gene Ontology annotations
Aspect: biological process
Evidence codes: ISS sequence or structural similarity

Genes annotated directly (1):
- MAD2L2 (mitotic arrest deficient 2 like 2): involved in, ISS

GO term: negative regulation of ubiquitin protein ligase activity
Any process that stops, prevents or reduces the frequency, rate or extent of ubiquitin protein ligase activity.
Identifier: GO:1904667
Synonyms: down regulation of protein ubiquitination activity; down regulation of ubiquitin ligase activity; down regulation of ubiquitin protein ligase activity; down-regulation of protein ubiquitination activity; down-regulation of ubiquitin ligase activity; down-regulation of ubiquitin protein ligase activity
Parent terms: is a negative regulation of ubiquitin-protein transferase activity; is a regulation of ubiquitin protein ligase activity
